# cell body membrane

Organism: Mus musculus
Source: miEAA, miRPathDB GO Cellular component mature

microRNAs (5):
- mmu-miR-126a-5p
- mmu-miR-675-3p
- mmu-miR-5119
- mmu-miR-434-3p
- mmu-miR-27a-5p
